GO term: RNA polymerase I general transcription initiation factor binding
Species: Gallus gallus
Database: Gene Ontology annotations
Description: Binding to an RNA polymerase I transcription factor, a protein required to initiate or regulate transcription by RNA polymerase I.
Identifier: GO:0001179
Parent terms: is a general transcription initiation factor binding
Aspect: molecular function
Evidence codes: IEA electronic annotation

Genes annotated directly (1):
- POLR1E (RNA polymerase I subunit E): enables, IEA
